Organism: Homo sapiens
Source: Human Phenotype Ontology gene annotations

Genes with this phenotype in their diseases (4):
- AMER1 (APC membrane recruitment protein 1): Osteopathia striata-cranial sclerosis syndrome (ORPHA:2780, very frequent)
- CTNNB1 (catenin beta 1): Osteopathia striata-cranial sclerosis syndrome (ORPHA:2780, very frequent)
- PTH1R (parathyroid hormone 1 receptor): Eiken syndrome (ORPHA:79106, frequent)
- SEC23A (SEC23 homolog A, COPII component): craniolenticulosutural dysplasia (OMIM:607812, 4/4); Craniolenticulosutural dysplasia (ORPHA:50814, very frequent)

Phenotype: High iliac wing
Increased height of the wing (or ala) of the ilium (which is the large expanded portion which bounds the greater pelvis laterally).
Identifier: HP:0008808
Synonyms: High iliac wings; Narrow, high iliac wings
Parent terms: is a Abnormal iliac wing morphology
